microRNA set: CD15 expressed
Species: Homo sapiens
Database: miEAA, Published Immune cells mature

microRNAs (330):
hsa-miR-1249-3p, hsa-miR-199b-5p, hsa-miR-34b-5p, hsa-miR-4261, hsa-miR-424-3p, hsa-miR-320b, hsa-miR-296-5p, hsa-miR-23a-5p, hsa-miR-24-3p, hsa-miR-100-5p, hsa-miR-101-3p, hsa-miR-222-3p, hsa-miR-331-3p, hsa-miR-582-3p, hsa-miR-1237-3p, hsa-miR-1915-3p, hsa-miR-1228-3p, hsa-miR-4291, hsa-miR-330-3p, hsa-miR-4281, hsa-miR-7-1-3p, hsa-miR-139-3p, hsa-miR-487b-3p, hsa-miR-342-3p, hsa-let-7f-1-3p,
hsa-miR-29b-1-5p, hsa-miR-365a-3p, hsa-miR-148a-5p, hsa-miR-324-3p, hsa-miR-4312, hsa-miR-548d-5p, hsa-miR-15a-3p, hsa-miR-3907, hsa-miR-130b-3p, hsa-miR-22-3p, hsa-miR-484, hsa-miR-877-3p, hsa-miR-663a, hsa-miR-421, hsa-miR-4299, hsa-miR-194-5p, hsa-miR-320a-3p, hsa-miR-3665, hsa-miR-2355-5p, hsa-miR-361-3p, hsa-miR-664a-3p, hsa-miR-1246, hsa-miR-630, hsa-miR-664a-5p, hsa-miR-574-5p,
hsa-let-7b-5p, hsa-miR-23c, hsa-miR-181b-5p, hsa-miR-532-3p, hsa-miR-132-3p, hsa-miR-15b-5p, hsa-miR-193a-5p, hsa-miR-3679-5p, hsa-miR-17-3p, hsa-miR-142-3p, hsa-miR-629-5p, hsa-miR-26b-5p, hsa-miR-650, hsa-miR-345-5p, hsa-miR-191-3p, hsa-miR-320e, hsa-miR-548e-3p, hsa-miR-425-3p, hsa-miR-1225-3p, hsa-miR-195-5p, hsa-miR-3651, hsa-miR-638, hsa-miR-1973, hsa-miR-32-5p, hsa-miR-148b-3p,
hsa-miR-3198, hsa-let-7d-5p, hsa-miR-1825, hsa-miR-202-3p, hsa-miR-3180-5p, hsa-miR-98-5p, hsa-miR-1225-5p, hsa-let-7i-3p, hsa-let-7b-3p, hsa-miR-15b-3p, hsa-miR-378a-3p, hsa-miR-1305, hsa-miR-140-5p, hsa-miR-532-5p, hsa-miR-3188, hsa-miR-342-5p, hsa-miR-30a-5p, hsa-miR-940, hsa-miR-3162-5p, hsa-miR-627-5p, hsa-miR-199a-3p, hsa-miR-874-3p, hsa-miR-143-5p, hsa-miR-21-5p, hsa-miR-320d,
hsa-miR-551b-3p, hsa-miR-155-5p, hsa-miR-450a-5p, hsa-miR-221-3p, hsa-miR-766-3p, hsa-miR-4298, hsa-miR-30d-5p, hsa-miR-28-3p, hsa-miR-33b-3p, hsa-miR-505-3p, hsa-miR-572, hsa-miR-19a-3p, hsa-miR-374b-5p, hsa-miR-19b-1-5p, hsa-miR-4257, hsa-miR-625-5p, hsa-miR-20a-3p, hsa-miR-181c-5p, hsa-miR-146b-5p, hsa-miR-574-3p, hsa-miR-1307-3p, hsa-miR-2276-3p, hsa-miR-326, hsa-miR-19b-3p, hsa-miR-3195,
hsa-miR-196b-5p, hsa-miR-212-3p, hsa-miR-629-3p, hsa-miR-374a-5p, hsa-miR-563, hsa-miR-590-5p, hsa-let-7a-5p, hsa-miR-4310, hsa-miR-30c-5p, hsa-miR-328-3p, hsa-miR-96-5p, hsa-let-7c-5p, hsa-miR-1260a, hsa-miR-146a-5p, hsa-miR-4271, hsa-miR-23a-3p, hsa-miR-769-5p, hsa-miR-2115-5p, hsa-miR-4323, hsa-miR-128-3p, hsa-miR-3125, hsa-miR-500a-3p, hsa-miR-425-5p, hsa-miR-20b-5p, hsa-miR-502-3p,
hsa-miR-362-3p, hsa-miR-142-5p, hsa-miR-2116-3p, hsa-miR-186-5p, hsa-miR-193b-5p, hsa-miR-140-3p, hsa-miR-23b-3p, hsa-miR-126-3p, hsa-miR-1227-3p, hsa-miR-4284, hsa-miR-545-3p, hsa-miR-1306-3p, hsa-miR-141-3p, hsa-miR-25-3p, hsa-miR-221-5p, hsa-miR-29c-5p, hsa-miR-26b-3p, hsa-miR-106b-5p, hsa-miR-1537-3p, hsa-miR-148a-3p, hsa-miR-362-5p, hsa-miR-1234-3p, hsa-miR-718, hsa-miR-181c-3p, hsa-miR-3663-3p,
hsa-miR-30e-3p, hsa-miR-3196, hsa-miR-28-5p, hsa-miR-513b-5p, hsa-miR-215-5p, hsa-miR-185-5p, hsa-miR-16-2-3p, hsa-miR-361-5p, hsa-miR-671-5p, hsa-miR-193a-3p, hsa-let-7i-5p, hsa-miR-451a, hsa-miR-564, hsa-miR-1972, hsa-miR-101-5p, hsa-miR-2861, hsa-miR-3652, hsa-miR-149-5p, hsa-miR-33a-5p, hsa-miR-4327, hsa-miR-483-5p, hsa-miR-744-5p, hsa-miR-17-5p, hsa-miR-4317, hsa-miR-550a-3p,
hsa-miR-192-5p, hsa-miR-181a-5p, hsa-miR-18b-5p, hsa-miR-219a-5p, hsa-miR-30b-5p, hsa-miR-575, hsa-let-7g-5p, hsa-miR-505-5p, hsa-miR-144-3p, hsa-miR-29b-3p, hsa-miR-99b-5p, hsa-miR-103a-3p, hsa-miR-1202, hsa-miR-134-5p, hsa-miR-624-5p, hsa-miR-143-3p, hsa-miR-18a-5p, hsa-miR-3614-5p, hsa-miR-188-5p, hsa-miR-374c-5p, hsa-miR-3616-3p, hsa-miR-29a-3p, hsa-miR-424-5p, hsa-miR-30c-1-3p, hsa-miR-3136-5p,
hsa-miR-191-5p, hsa-miR-339-3p, hsa-miR-22-5p, hsa-miR-602, hsa-miR-3923, hsa-miR-491-5p, hsa-miR-3156-5p, hsa-miR-1914-3p, hsa-miR-628-5p, hsa-miR-660-5p, hsa-miR-129-2-3p, hsa-miR-301b-3p, hsa-miR-34a-5p, hsa-miR-628-3p, hsa-miR-320c, hsa-miR-1224-5p, hsa-miR-548c-5p, hsa-miR-423-5p, hsa-miR-27b-3p, hsa-miR-29c-3p, hsa-miR-494-3p, hsa-let-7e-5p, hsa-miR-542-5p, hsa-miR-1275, hsa-miR-4274,
hsa-miR-550a-5p, hsa-miR-423-3p, hsa-miR-642b-3p, hsa-miR-93-3p, hsa-miR-324-5p, hsa-miR-200c-3p, hsa-miR-3138, hsa-miR-1238-3p, hsa-miR-338-5p, hsa-miR-933, hsa-miR-3621, hsa-miR-107, hsa-miR-223-3p, hsa-miR-150-3p, hsa-miR-340-3p, hsa-miR-7-5p, hsa-miR-4270, hsa-miR-92a-3p, hsa-miR-181d-5p, hsa-miR-582-5p, hsa-miR-4306, hsa-miR-1207-5p, hsa-miR-1268a, hsa-miR-4286, hsa-miR-760,
hsa-miR-106b-3p, hsa-miR-181a-3p, hsa-miR-1539, hsa-miR-223-5p, hsa-miR-99a-5p, hsa-miR-93-5p, hsa-miR-301a-3p, hsa-miR-1290, hsa-miR-4313, hsa-miR-340-5p, hsa-let-7f-5p, hsa-miR-145-5p, hsa-miR-486-5p, hsa-miR-652-3p, hsa-miR-26a-5p, hsa-miR-3911, hsa-miR-125a-3p, hsa-miR-744-3p, hsa-miR-1260b, hsa-miR-200b-3p, hsa-miR-634, hsa-miR-939-5p, hsa-miR-15a-5p, hsa-miR-16-5p, hsa-miR-513a-5p,
hsa-miR-551a, hsa-miR-363-3p, hsa-miR-454-3p, hsa-miR-29a-5p, hsa-miR-519e-5p, hsa-miR-125a-5p, hsa-miR-3937, hsa-miR-135a-3p, hsa-miR-3679-3p, hsa-miR-125b-5p, hsa-miR-92b-3p, hsa-miR-145-3p, hsa-miR-150-5p, hsa-miR-130a-3p, hsa-miR-20a-5p, hsa-miR-769-3p, hsa-miR-335-5p, hsa-miR-1281, hsa-let-7d-3p, hsa-miR-3141, hsa-miR-27a-3p, hsa-miR-18b-3p, hsa-miR-30e-5p, hsa-miR-770-5p, hsa-miR-542-3p,
hsa-miR-21-3p, hsa-miR-197-3p, hsa-miR-762, hsa-miR-3189-3p, hsa-miR-338-3p
